Highly expressed in Renal epithelial cell
Mus musculus, miEAA, Cellular miRNAome Highly expressed mature

microRNAs (11):
mmu-miR-99b-5p, mmu-let-7f-5p, mmu-miR-92a-3p, mmu-miR-191-5p, mmu-miR-10a-5p, mmu-let-7c-5p, mmu-miR-22-3p, mmu-miR-10b-5p, mmu-miR-100-5p, mmu-miR-30a-5p, mmu-miR-21a-5p
